microRNA set: eRF1 methyltransferase complex (GO:0035657)
Species: Mus musculus
Database: miEAA, GO Annotations indirect mature

microRNAs (14):
- mmu-miR-679-5p
- mmu-miR-717
- mmu-miR-148a-3p
- mmu-miR-1960
- mmu-miR-329-3p
- mmu-miR-152-3p
- mmu-miR-3473c
- mmu-miR-1896
- mmu-miR-3097-3p
- mmu-miR-3087-3p
- mmu-miR-1950
- mmu-miR-362-3p
- mmu-miR-3470b
- mmu-miR-148b-3p
